Disease: spinal cord disease
Species: Rattus norvegicus
Database: Rat Genome Database disease ontology annotations
Description: Pathologic conditions which feature SPINAL CORD damage or dysfunction, including disorders involving the meninges and perimeningeal spaces surrounding the spinal cord. Traumatic injuries, vascular diseases, infections, and inflammatory/autoimmune processes may affect the spinal cord.
Identifier: DOID:319
Synonyms: Myelopathies; Myelopathy; spinal cord diseases; Spinal Cord Disorder; spinal cord disorders
Parent terms: is a central nervous system disease
Child terms with annotated genes: myelomeningocele (11); tethered spinal cord syndrome (1); spinal muscular atrophy (82); Stiff-Person syndrome (8); myelitis (31); syringomyelia (15); amyotrophic lateral sclerosis (244); Spinal Cord Injuries (292); Spinal Cord Vascular Diseases (16); Spinal Cord Neoplasms (30); Subacute Combined Degeneration (2); primary cerebellar degeneration (338)
Further genes annotated only to more specific terms: 915
Evidence codes: ISO sequence orthology

Genes annotated directly (7):
- Il6 (interleukin 6): ISO PMID:30327453
- Mthfr (methylenetetrahydrofolate reductase): ISO from CTD PMID:16361298
- Rp1 (RP1, axonemal microtubule associated): ISO from ClinVar PMID:11527933
- Sod1 (superoxide dismutase 1): ISO from OMIA PMID:12592926
- App (amyloid beta precursor protein): ISO from CTD PMID:11800653
- Ada (adenosine deaminase): ISO from CTD PMID:16325979
- Kcnc3 (potassium voltage-gated channel subfamily C member 3): ISO from ClinVar PMID:28492532
